Organism: Caenorhabditis elegans
Source: Gene Ontology annotations
Aspect: biological process
Evidence codes: IBA biological aspect of ancestor; IMP mutant phenotype

Genes annotated directly (2):
- gopc-1 (Golgi-associated PDZ and coiled-coil motif-containing protein): involved in, IBA
- kpc-1 (Furin-like protease kpc-1): involved in, IMP (has input dma-1) PMID:26974341

GO term: negative regulation of protein localization to cell surface
Any process that stops, prevents, or reduces the frequency, rate or extent of protein localization to the cell surface.
Identifier: GO:2000009
Synonyms: negative regulation of protein localisation at cell surface; negative regulation of protein localization at cell surface
Parent terms: is a negative regulation of protein localization; is a regulation of protein localization to cell surface
Regulates: negatively regulates protein localization to cell surface
